Organism: Schizosaccharomyces pombe
Source: PomBase single-locus phenotype annotations

Genes whose perturbation gives this phenotype (3):
- cdc2 (cyclin-dependent protein kinase Cdk1/Cdc2): cdc2-Y15F (amino_acid_mutation, Not assayed or wild type, microscopy) PMID:9042863
- cdc25 (protein tyrosine phosphatase Cdc25): cdc25+ (wild_type, Overexpression, microscopy) PMID:9042863
- rad4 (BRCT domain protein Rad4): rad4-116 (amino_acid_mutation, Not assayed or wild type, microscopy) PMID:9268024; cut5-T401 (amino_acid_mutation, Not assayed or wild type, microscopy) PMID:9268024

Phenotype: abolished mitotic G2 DNA damage checkpoint during cellular response to ionizing radiation
A cell cycle checkpoint phenotype in which cell cycle regulation mediated by the mitotic G2 DNA damage checkpoint does not occur during a cellular response to ionizing radiation. Normally, the mitotic G2 DNA damage checkpoint negatively regulates progression through the G2/M transition of the cell cycle in response to DNA damage.
Identifier: FYPO:0007247
Synonyms: abolished G2 DNA damage checkpoint during cellular response to ionizing radiation during mitotic cell cycle; abolished mitotic cell cycle G2/M transition DNA damage checkpoint during cellular response to ionizing radiation; abolished mitotic G2 DNA damage checkpoint during cellular response to ionizing radiation during vegetative growth; abolished mitotic G2 DNA damage checkpoint during cellular response to IR; mitotic G2 DNA damage checkpoint abolished during cellular response to ionizing radiation during vegetative growth
Parent terms: is a abolished mitotic G2 DNA damage checkpoint
